Organism: Candida tropicalis MYA-3404
Source: Gene Ontology annotations
Aspect: biological process
Evidence codes: IEA electronic annotation

Genes annotated directly (3):
- CTRG_05289 (phosphoinositide 5-phosphatase): acts upstream of or within, IEA
- CTRG_05775 (phosphatidylinositol-3-/phosphoinositide 5-phosphatase): acts upstream of or within, IEA
- INP51 (phosphoinositide 5-phosphatase): acts upstream of or within, IEA

GO term: phosphatidylinositol dephosphorylation
The process of removing one or more phosphate groups from a phosphatidylinositol.
Identifier: GO:0046856
Synonyms: phosphoinositide dephosphorylation
Parent terms: is a phosphatidylinositol metabolic process; is a phospholipid dephosphorylation
